# transaldolase activity

Organism: Candida albicans SC5314
Source: Gene Ontology annotations
Aspect: molecular function
Evidence codes: IBA biological aspect of ancestor

Catalysis of the reaction: sedoheptulose 7-phosphate + D-glyceraldehyde 3-phosphate = D-erythrose 4-phosphate + D-fructose 6-phosphate.

Genes annotated directly (1):
- TAL1 (sedoheptulose-7-phosphate:D-glyceraldehyde-3-phosphate transaldolase): enables, IBA

Identifier: GO:0004801
Synonyms: sedoheptulose-7-phosphate:D-glyceraldehyde-3-phosphate glyceronetransferase activity
Parent terms: is a transketolase or transaldolase activity
